Organism: Homo sapiens
Source: miEAA, GO Annotations indirect mature

microRNAs (4):
hsa-miR-200c-3p hsa-miR-21-5p hsa-miR-451a hsa-miR-93-5p

microRNA set: pattern specification involved in metanephros development (GO:0072268)
